# TADA1

Organism: Homo sapiens
Source: Enrichr library BioPlex 2017
Set type: proteins that physically interact with the named protein or belong to its complex
Resource: http://bioplex.hms.harvard.edu/

Genes (17):
- ATXN7L3 (ataxin 7 like 3)
- FOXR2 (forkhead box R2)
- HCCS (holocytochrome c synthase)
- KAT2B (lysine acetyltransferase 2B)
- PLAC1 (placenta associated 1)
- SGF29 (SAGA complex associated factor 29)
- SUPT20H (SPT20 homolog, SAGA complex component)
- SUPT7L (SPT7 like, STAGA complex subunit gamma)
- TADA2B (transcriptional adaptor 2B)
- TADA3 (transcriptional adaptor 3)
- TAF10 (TATA-box binding protein associated factor 10)
- TAF12 (TATA-box binding protein associated factor 12)
- TAF5L (TATA-box binding protein associated factor 5 like)
- TAF6L (TATA-box binding protein associated factor 6 like)
- TAF9 (TATA-box binding protein associated factor 9)
- TAF9B (TATA-box binding protein associated factor 9b)
- TRRAP (transformation/transcription domain associated protein)
